Relations of Homo sapiens POLR3F in curated interaction databases, through Pathway Commons

POLR3F interacts with APBB2 (IntAct) [PMID 32814053]; APPL2 (BioGRID) [PMID 35271311]; ATPAF2 (IntAct/BioGRID) [PMID 32296183]; BAG6 (IntAct/BioGRID) [PMID 26496610]; BBOX1 (IntAct/BioGRID) [PMID 26186194, 28514442, 33961781]; BDP1 (BioGRID/HPRD) [PMID 9171375, 11416169, 35271311]; BRD4 (BioGRID) [PMID 32416067]; BRF1 (BioGRID/HPRD) [PMID 9171375, 35271311]; CCND2 (HPRD) [PMID 16182291]; CRCP (IntAct/BioGRID) [PMID 26344197, 33558764, 33558766, 35271311]; EIF2S3 (IntAct) [PMID 32814053]; ELAVL1 (BioGRID) [PMID 19322201]; ERG28 (IntAct/BioGRID/HPRD) [PMID 16169070]; FKBP1A (IntAct) [PMID 32814053]; GRN (IntAct) [PMID 32814053]; GTF3C4 (BioGRID/HPRD) [PMID 10523658]; H2AC4 (BioGRID) [PMID 33961781]; H2AC8 (BioGRID) [PMID 33961781]; H3-4 (IntAct/BioGRID) [PMID 30021884]; HNF4A (BIND) [PMID 14988562]; HSPA2 (IntAct) [PMID 32814053]; HSPA4 (BioGRID) [PMID 35271311]; HSPB1 (IntAct) [PMID 32814053]; KAT5 (IntAct/BioGRID/HPRD) [PMID 16169070]; KIF1B (IntAct) [PMID 32814053].
POLR3F interacts with KPNA2 (BioGRID) [PMID 33961781, 35271311]; LMNA (HPRD) [PMID 16248985]; LRIF1 (BioGRID/HPRD) [PMID 16169070]; MAF1 (IntAct/BioGRID) [PMID 26186194, 28514442, 33961781, 35271311]; NEDD1 (IntAct/BioGRID) [PMID 26496610]; NOP58 (BioGRID) [PMID 26344197]; PKP2 (HPRD) [PMID 11416169]; PML (HPRD) [PMID 12438698]; PNRC1 (IntAct) [PMID 17612402]; POLR1C (IntAct/BioGRID) [PMID 26344197, 28514442, 33558764, 33558766, 33961781, 35271311 and 1 more]; POLR1D (IntAct/BioGRID) [PMID 26344197, 33558764, 33558766, 33961781, 35271311]; POLR2B (BioGRID) [PMID 22939629]; POLR2E (IntAct/BioGRID) [PMID 22939629, 28514442, 33558764, 33558766, 33961781, 35271311]; POLR2F (IntAct/BioGRID) [PMID 26344197, 26496610, 33558764, 33558766, 33961781, 35271311]; POLR2H (IntAct/BioGRID) [PMID 33558764, 33558766, 35271311]; POLR2K (IntAct/BioGRID) [PMID 33558764, 33558766, 35271311]; POLR2L (IntAct/BioGRID) [PMID 33558764, 33558766, 33961781, 35271311]; POLR3A (IntAct/BioGRID/HPRD) [PMID 11416169, 26344197, 33558764, 33558766, 35271311, 35831314]; POLR3B (IntAct/BioGRID) [PMID 26344197, 33558764, 33558766, 33674783, 35271311, 35831314]; POLR3C (IntAct/DIP/BioGRID) [PMID 9171375, 20154270, 21358628, 22939629, 26344197, 33558764 and 3 more]; POLR3D (IntAct/DIP/BioGRID) [PMID 12391170, 20154270, 26186194, 26344197, 28514442, 33558764 and 4 more]; POLR3E (IntAct/BioGRID) [PMID 26344197, 26496610, 28514442, 33558764, 33558766, 33961781 and 2 more]; POLR3G (IntAct/DIP/BioGRID) [PMID 20154270, 22939629, 26344197, 33558764, 33558766, 35271311 and 1 more]; POLR3GL (IntAct/DIP/BioGRID) [PMID 20154270, 28514442, 33961781, 35271311, 35831314]; POLR3H (IntAct/BioGRID) [PMID 26344197, 33558764, 33558766, 33961781, 35271311, 35831314].
POLR3F interacts with POLR3K (IntAct/BioGRID) [PMID 26344197, 33558764, 33558766, 33961781, 35271311]; PRP4K (IntAct/BioGRID/HPRD) [PMID 16169070]; PRPS1 (IntAct) [PMID 32814053]; PSMB7 (HPRD) [PMID 12438698]; RBM28 (BioGRID) [PMID 22939629]; RBPJ (BioGRID) [PMID 36129980]; RIF1 (IntAct) [PMID 16169070]; RIGI (BioGRID) [PMID 32513696]; RIN3 (IntAct/BioGRID) [PMID 25814554]; RNF2 (HPRD) [PMID 12183370]; RRP12 (BioGRID) [PMID 22939629]; RSL1D1 (BioGRID) [PMID 22939629]; RXRB (IntAct/BioGRID) [PMID 26496610]; RYBP (IntAct/BioGRID) [PMID 34316702]; SMARCA4 (BioGRID) [PMID 26344197]; STC2 (IntAct/BioGRID/HPRD) [PMID 16169070]; SUV39H2 (IntAct/BioGRID) [PMID 23455924]; TBP (BioGRID) [PMID 9171375, 35271311]; TIPARP (BioGRID) [PMID 35439318]; TNS2 (IntAct/BioGRID) [PMID 25814554]; TRIM25 (IntAct) [PMID 23853584]; TRIM28 (HPRD) [PMID 12438698]; TRMT1L (BioGRID) [PMID 35271311]; UBE2G2 (IntAct/BioGRID) [PMID 21988832]; UVRAG (BioGRID) [PMID 35271311].
POLR3F interacts with WDR89 (IntAct/BioGRID/HPRD) [PMID 16169070]; WFS1 (IntAct) [PMID 32814053]; ZRANB1 (BioGRID) [PMID 35944360].
POLR3F is affected by magnesium(2+) (IntAct) [PMID 14681455, 33558764, 35133940]; zinc(2+) (IntAct) [PMID 14681455, 33558764, 35133940].
POLR3F is in a complex with CRCP (IntAct) [PMID 14681455, 33558764, 35133940]; POLR1C (IntAct) [PMID 14681455, 33558764, 35133940]; POLR1D (IntAct) [PMID 14681455, 33558764, 35133940]; POLR2E (IntAct) [PMID 14681455, 33558764, 35133940]; POLR2F (IntAct) [PMID 14681455, 33558764, 35133940]; POLR2H (IntAct) [PMID 14681455, 33558764, 35133940]; POLR2K (IntAct) [PMID 14681455, 33558764, 35133940]; POLR2L (IntAct) [PMID 14681455, 33558764, 35133940]; POLR3A (IntAct) [PMID 14681455, 33558764, 35133940]; POLR3B (IntAct) [PMID 14681455, 33558764, 35133940]; POLR3C (IntAct) [PMID 14681455, 33558764, 35133940]; POLR3D (IntAct) [PMID 14681455, 33558764, 35133940]; POLR3E (IntAct) [PMID 14681455, 33558764, 35133940]; POLR3G (IntAct) [PMID 14681455, 33558764, 35133940]; POLR3GL (IntAct) [PMID 14681455, 33558764, 35133940]; POLR3H (IntAct) [PMID 14681455, 33558764, 35133940]; POLR3K (IntAct) [PMID 14681455, 33558764, 35133940].